vasculature of ejaculatory duct
Mus musculus, Alliance of Genome Resources curated wild-type expression

Identifier: EMAPA:30799
Parent terms: part of ejaculatory duct
Aspect: anatomical structure

Genes expressed here (17):
- Pdgfrb (platelet derived growth factor receptor, beta polypeptide): (TS25, RNA in situ) PMID:21905163; (TS25, RNA in situ)
- Itga6 (integrin alpha 6): (TS25, RNA in situ) PMID:21905163; (TS25, RNA in situ)
- Dnmt1 (DNA methyltransferase 1): (TS28, RNA in situ); (TS25, RNA in situ); 1 more
- Pms2 (PMS1 homolog2, mismatch repair system component): (TS25, RNA in situ) PMID:23920106
- Dnmt3b (DNA methyltransferase 3B): (TS24, RNA in situ); (TS25, RNA in situ) PMID:21905163; 3 more
- Ctnnb1 (catenin beta 1): (TS25, immunohistochemistry) PMID:21936019; (TS28, immunohistochemistry) PMID:21936019
- Rac1 (Rac family small GTPase 1): (TS25, RNA in situ) PMID:21905163; (TS25, RNA in situ)
- Cd34 (CD34 antigen): (TS25, RNA in situ)
- Kdr (kinase insert domain protein receptor): (TS25, immunohistochemistry) PMID:21936019; (TS28, immunohistochemistry) PMID:21936019; 2 more
- Ets1 (Ets proto-oncogene 1, transcription factor): (TS25, RNA in situ) PMID:21905163; (TS25, RNA in situ)
- Kdm1a (lysine (K)-specific demethylase 1A): (TS28, RNA in situ); (TS26, RNA in situ); 2 more
- Dnmt3a (DNA methyltransferase 3A): (TS25, RNA in situ) PMID:21905163; (TS25, RNA in situ)
- Jag1 (jagged 1): (TS25, RNA in situ); (TS25, RNA in situ) PMID:21905163
- Eaf2 (ELL associated factor 2): (TS25, RNA in situ) PMID:21905163; (TS25, RNA in situ)
- Mlh1 (mutL homolog 1): (TS25, RNA in situ) PMID:23920106
- Wnt1 (WNT family member 1): (TS25, RNA in situ)
- Rgs5 (regulator of G-protein signaling 5): (TS25, RNA in situ) PMID:21905163; (TS25, RNA in situ)
